cargo receptor activity
Canis lupus familiaris, Gene Ontology annotations

Binding specifically to a substance (cargo) to deliver it to a transport vesicle. Cargo receptors span membranes (for instance the plasma membrane or the endoplasmic reticulum membrane), binding simultaneously to cargo molecules and coat adaptors, to efficiently recruit the cargo molecules to nascent vesicles.

Identifier: GO:0038024
Parent terms: is a molecular_function
Child terms with annotated genes: transferrin receptor activity (2); scavenger receptor activity (25); alpha-2 macroglobulin receptor activity (1); apolipoprotein receptor activity (2); lipoprotein particle receptor activity (13); folic acid receptor activity (4); ferritin receptor activity (1); COPII receptor activity (2)
Aspect: molecular function
Evidence codes: IBA biological aspect of ancestor; IEA electronic annotation

Genes annotated directly (2):
- LRP1 (LDL receptor related protein 1): enables, IBA; IEA
- STBD1 (starch binding domain 1): enables, IBA; IEA

Genes annotated directly: enables, IEA (16):
MRC1, SORL1, LYVE1, SURF4, MSR1, CUBN, TM9SF4, STAB2, SCARB2, SORT1, SDC1, DAB2, MIA3, CD36, VLDLR, HMMR

Genes annotated directly: enables, IBA (7):
- LRP6 (LDL receptor related protein 6)
- ILRUN (inflammation and lipid regulator with UBA-like and NBR1-like domains)
- NBR1 (NBR1 autophagy cargo receptor)
- CNIH3 (cornichon family AMPA receptor auxiliary protein 3)
- CNIH4 (cornichon family AMPA receptor auxiliary protein 4)
- CNIH2 (cornichon family AMPA receptor auxiliary protein 2)
- AMN (amnion associated transmembrane protein)

Further genes annotated to more specific terms (36):
LRP10 ACKR3 CD163 STAB1 SCART1 SCARA5 A0A8I3MHS7 SCARB1 ABCA7 ENDOU ACKR4 TFR2 LOC476816 TEX261 APOBR SCARF1 LRP1B SSC5D CD6 OLR1 LOC609612 COLEC12 LRP8 TFRC CXCL16
LOC611565 ENPP2 A0A8I3N5K8 ABCA1 ENPP1 VTN MEGF6 ILDR1 SCARF2 PRG4 SSC4D
